# Jun (Jun proto-oncogene, AP-1 transcription factor subunit) (part 1 of 3)

Organism: Rattus norvegicus
Source: UniBind robust binding sites
Method: ChIP-seq peaks with a well-placed motif match, within 1000 bases of a transcription start site

Genes with a site, most supported first (8073):
Ppil4 Fbxo30 Ltv1 Fuca2 LOC120100161 Perp Bclaf1 Hbs1l Arhgap18 Med23 Enpp3 ENSRNOG00000048265 Vnn3 Clptm1l Ice1 ENSRNOG00000051377 Cnksr3 Tfb1m Arid1b Serac1 Gtf2h5 Acat2 Plg Qki Afdn
ENSRNOG00000015597 Ermard Dynlt2 Pdcd2 ENSRNOG00000056729 Ppp2r1a Zfp677 LOC134482874 Chmp2a Zfp787 Epn1 Ube2s Hspbp1 Ppp1r12c ENSRNOG00000018621 Leng8 Napa Sae1 Prkd2 Dmwd Opa3 Fosb Ercc1 Ppp1r37 Apoe
Plaur ENSRNOG00000046500 Phldb3 Erf Cyp2b3 Snrpa Actmap Ltbp4 Sertad3 Sertad1 C1h19orf47 Map3k10 Psmc4 ENSRNOG00000019831 Med29 Paf1 Supt5h Timm50 Mrps12 Sars2 Actn4 Eif3k Ggn Spred3 Prodh2
Mir3569 Kmt2b Rbm42 Hamp Scn1b Uri1 Pop4 Josd2 Emc10 Garin5a Pold1 Nr1h2 Tbc1d17 Akt1s1 Ap2a1 Prmt1 Irf3 Rras Fcgrt Rps11 ENSRNOG00000062298 Ruvbl2 Gys1 Bax Ppp1r15a
Fgf21 ENSRNOG00000024678 Kdelr1 Odad1 Hps5 Gtf2h1 Ldha Tmem86a ENSRNOG00000053281 ENSRNOG00000052766 ENSRNOG00000056203 Svip Tubgcp5 ENSRNOG00000056932 Cyfip1 Nipa2 ENSRNOG00000049002 Fan1 Mef2a Arrdc4 Mctp2 Chd2 ENSRNOG00000051226 LOC120100454 ENSRNOG00000054325
ENSRNOG00000056324 Prc1 Unc45a Sec11a Zfp592 Pde8a Stard5 Tlnrd1 ENSRNOG00000056856 Cyp2c6v1l1 ENSRNOG00000061221 ENSRNOG00000053009 ENSRNOG00000053971 ENSRNOG00000054332 ENSRNOG00000058465 Eed Picalm ENSRNOG00000062120 Crebzf Pcf11 Rab30 Aqp11 Pak1 Capn5 Slco2b1
Fam168a Atg16l2 Clpb Il18bp Nup98 Pgap2 Rrm1 Arfip2 Timm10b Dnhd1 Tpp1 ENSRNOG00000014214 ENSRNOG00000054551 Tmem41b Zfp143 Mical2 Parva Tead1 Bmal1 Pik3c2a Sox6 Syt17 Lcmt1 Gtf3c1 Katnip
Spns1 Eif3c LOC120100182 Aldoa ENSRNOG00000036713 Dctpp1 Zfp764l1 Zfp764 Zfp629 Rnf40 Cfap119 Setd1a Stx4 Bag3 Sec23ip Ate1 Htra1 Bub3 Eef1akmt2 Uros Bccip ENSRNOG00000053950 Inpp5a Cyp2e1 Scgb1c1
Sirt3 Psmd13 Rnh1 Deaf1 ENSRNOG00000018061 Dusp8 Ctsd Cd81 Fadd Tpcn2 Mrgprf Ighmbp2 Mrpl21 Ppp6r3 Chka Ndufs8 Unc93b1 Ndufv1 Tmem134 Aip Rps6kb2 Pc Rbm4b Rbm14 Rela
Pcnx3 Map3k11 Scyl1 Slc25a45 Syvn1 Arl2 Men1 Sf1 Fkbp2 Macrod1 ENSRNOG00000021177 Spindoc Rtn3 Plaat5 Tmem179b Ttc9c Hnrnpul2 Lrrn4cl Eef1g Prpf19 Ccdc86 Stx3 Tle4 Carnmt1 Zfand5
Rnu6-65 Tjp2 Pabir1 Zng1a Smarca2 Rfx3 Cdc37l1 Mir101-2 Jak2 Brd10 Ranbp6 Il33 A1cf Sgms1 Atad1 Fas Ch25h Ifit2 Ifit3 Hectd2 ENSRNOG00000061638 Btaf1 Cep55 Plce1 Cyp2c13
Cyp2c22 Pdlim1 Arhgap19 Ubtd1 Mms19 Zfyve27 Loxl4 Hps1 Erlin1 Chuk Cwf19l1 Mrpl43 Twnk Nolc1 Cuedc2 Borcs7 As3mt Pdcd11 Sh3pxd2a Mxi1 Smndc1 Eno4 Eif3a Sfxn4 ENSRNOG00000003151
ENSRNOG00000045696 Txndc11 Litaf ENSRNOG00000048555 Clec16a Sec14l5 Ppl Mgrn1 Cdip1 Srl Trap1 Ift38 C10h16orf90 Tnfrsf12a Tedc2 LOC120099421 ENSRNOG00000053437 E4f1 Traf7 Snord60 Tbl3 Uqcc4 Ciao3 Antkmt Mrpl28
Atp6v0e1 ENSRNOG00000003977 Pank3 Rars1 Ccng1 Ttc1 Mrnip Hnrnph1 Zfp354a Msantd5 Sec24a Sar1b Skp1 C10h5orf15 Hspa4 ENSRNOG00000048174 ENSRNOG00000052501 P4ha2 Rapgef6 Ybx1-ps20 Larp1 Mrpl22 ENSRNOG00000022725 Guk1 Mrpl55
C10h1orf35 Flcn Rasd1 Pemt Srebf1 Alkbh5 Top3a Smcr8 Dhrs7b Usp22 LOC120095413 Ulk2 Zswim7 Ttc19 Cenpv Adprm Sco1 Myh10 Rpl26 Pfas LOC120095420 Ctc1 Borcs6 ENSRNOG00000037672 Snord118
Vamp2 Cntrob Trappc1 Tp53 Senp3 Polr2a Chrnb1 Kctd11 Gps2 Slc2a4 Ctdnep1 Elp5 ENSRNOG00000057661 Gabarap Phf23 Acadvl Slc16a11 Slc16a13 ENSRNOG00000059956 ENSRNOG00000018881 Pelp1 Arrb2 Zmynd15 Cxcl16 Psmb6
Mink1 Slc25a11 Rnf167 Camta2 Zfp3 Dhx33 Med31 ENSRNOG00000014865 ENSRNOG00000044501 Ankfy1 Ncbp3 Shpk Ctns Cluh Mir6326 AABR07030019.1 Pitpna Inpp5k Vps53 Traf4 Rpl23a Snord42b Sdf2 Supt6h Pigs
Vtn Ift20 Tnfaip1 Ccnq Wsb1 Nf1 ENSRNOG00000035658 ENSRNOG00000054016 Cct6b Zfp830 Rffl Ccl9 Wfdc21 Aatf ENSRNOG00000027818 Ppm1d Rad51c Tex14 Supt4h1 Srsf1 Mrps23 Taf11l1 Mmd Nme1 Spag9
Ankrd40 Lrrc59 Mrpl27 Col1a1 Kat7 Slc35b1 Atp5mc1 Mrpl45 Socs7 ENSRNOG00000050635 Cisd3 Cwc25 Cdk12 Psmd3 Casc3 Rara Eif1 Hap1 Cnp Stat3 Atp6v0a1 Mlx Retreg3 Tubg1 Coa3
ENSRNOG00000051171 Brca1 Rdm1 ENSRNOG00000056256 Dusp3 Hrob Tmub2 Nmt1 Plcd3 Hexim2 Tanc2 Taco1 Ccdc47 Ddx42 Ftsj3 Psmc5 Cep95 Ddx5 Snora80d Apoh ENSRNOG00000059719 ENSRNOG00000036745 Slc16a6 Abca8a Gprc5c
Recql5 Sap30bp H3f3b Mrpl38 Fbf1 Prpsap1 Mettl23 Jmjd6 Cyth1 Usp36 Cbx8 Nploc4 Hgs Arl16 Pcyt2 Mafg Csnk1d Cybc1 Narf Wdr45b C11h3orf38 Rbm11 Btg3 Usp16 Sod1
Ifnar1 Itsn1 Cryzl1 Rcan1 Mir802 Cldn14 Psmg1 Mx2 Ripk4 Zbtb21 Dcbld2 Tbc1d23 Tomm70 Trmt10c Rpl24 Cep97 Nfkbiz LOC120095713 Phldb2 Usf3 Gramd1c Zbtb20 Tmem39a Pla1a Nr1i2
Ndufb4 Hgd Polq Wdr5b Parp14 Slc49a4 Sec22a Mylk Ccdc14 Umps Heg1 LOC147994120 Drc9 Wdr53 ENSRNOG00000061515 ENSRNOG00000057765 Lsg1 ENSRNOG00000001724 Opa1 Masp1 Rfc4 Eif4a2 Hrg Fetub Etv5
Tra2b Senp2 Liph Map3k13 Ehhadh Eif4g1 Abcf3 Ufd1 Cldn5 Dgcr6 Ess2 Smpd4 Serpind1 Hic2 Sdf2l1 ENSRNOG00000001834 Mcm4 Prkdc Ube2v2 N4bp2l2 Pex11g Xab2 Pet100 Elavl1 Uspl1
Slc7a1 Gtf3a ENSRNOG00000054511 ENSRNOG00000061957 Lmtk2 Ccz1 Fam220a Rnf216 Psmg3 Zfand2a Get4 ENSRNOG00000059220 Zscan21 ENSRNOG00000001357 Trappc14 Cldn3 Gnb2 Trip6 Ufsp1 Plod3 Znhit1 Sh2b2 ENSRNOG00000001426 Alkbh4 Lrwd1
Polr2j Mdh2 Styxl1 Hip1 Baz1b Bcl7b Abhd11 Tmem270 Gtf2ird1 ENSRNOG00000001484 Sbds Kctd7 ENSRNOG00000053790 Cct6a ENSRNOG00000060882 Mrps17 Ubc Scarb1 Ncor2 Ddx55 Mtrfr Vps37b Hcar2 Vps33a Diablo
ENSRNOG00000001339 Orai1 ENSRNOG00000056739 P2rx4 Pptc7 Hvcn1 Erp29 Rpl6 LOC120096111 Spring1 Rnft2 Prkab1 Rplp0 ENSRNOG00000051966 ENSRNOG00000052742 Coq5 Rnf10 ENSRNOG00000037566 Fam222a Mmab Coro1c Ficd Srrd Pitpnb Noc4l
Ddx51 Phlpp1 Vps4b Nifk LOC120096423 Ccdc93 Slc35f5 Ccnt2 Ubxn4 Pfkfb2 Yod1 Pigr Eif2d Rab7b Etnk2 Btg2 Rabif Ipo9 Csrp1 F13b Cfhr2l1 Cfhr1 Ro60 Uchl5 Rgs2
Tpr Prg4 Ivns1abp Tsen15 Dhx9 ENSRNOG00000054898 Stx6 ENSRNOG00000024849 Tor1aip2 Tor3a Ralgps2 Sec16b Kiaa0040 Cacybp Rc3h1 Zbtb37 Snord74b LOC120096422 Dars2 Cenpl ENSRNOG00000002896 Suco Fmo1 Mettl18 Firrm
Slc19a2 Atp1b1 Dpt Sft2d2 Tiprl Dcaf6 Mpc2 Creg1 ENSRNOG00000058096 Hsd17b7 Uap1 Atf6 ENSRNOG00000059725 Cfap126 Sdhc Ndufs2 B4galt3 Ppox F11r LOC120096440 Pex19 Dcaf8 Casq1 Dusp23 Crp
Apcs Kmo ENSRNOG00000004553 Drc8 AC115369.1 ENSRNOG00000053197 H3f3a Sde2 Ephx1 Disp1 Mia3 Rab3gap2 Eprs1 Dusp10 LOC145788559 Rps6kc1 LOC120096441 C13h1orf74 Hsd11b1 Tmem175 Gak Slc49a3 Tmed5 ENSRNOG00000034016 Zfp644
Nudt9 Hsd17b13 Mapk10 Gpat3 Abraxas1 Coq2 ENSRNOG00000043926 Hnrnpdl Paqr3 Anxa3 Mrpl1 Septin11 Sowahb ENSRNOG00000053840 Scarb2 Cxcl10 Sdad1 Cxcl1 Ankrd17 Mgst3l1 Ugt2a3 Ugt2b37 Ugt2b1 Tmprss11e Uba6
ENSRNOG00000059729 Scfd2 Ociad1 Slain2 Tec Atp10d Slc30a9 Rbm47 ENSRNOG00000002553 Lias Rpl9 Tlr6 ENSRNOG00000056503 Sepsecs Pacrgl Med28 Lap3 Qdpr Wdr1 Slc2a9 Grpel1 Acox3 Trmt44 Rgs12 Htt
Tnip2 Fam193a ENSRNOG00000015255 ENSRNOG00000055144 Fam53a Maea Ywhah Limk2 Ewsr1 Rhbdd3 Urgcp Ddx56 Ogdh ENSRNOG00000056150 LOC134478783 Tbrg4 Hus1 Upp1 Ddc Rab1a Slc1a4 B3gnt2 Zrsr2-ps1 Cct4 Xpo1
Prorsd1 Rtn4 Comtd1 Ap3m1 Pofut4 Usp54 Dnajc9 LOC120097210 Nr1d2 Cep15 Kctd6 Pdhb Abhd6 Gpr137c Ero1a Psmc6 Samd4a ENSRNOG00000045893 Fbxo34 Tmem260 Exoc5 Ap5m1 Parp2 Rpph1 Pip4p1
Pnp Mettl3 ENSRNOG00000052447 Oxa1l Rem2 Acin1 C15h14orf119 Dcaf11 Tm9sf1 Tinf2 Tgm1 Dhrs1 Nop9 ENSRNOG00000051238 ENSRNOG00000010855 Ska3 Cdadc1 Tnfrsf19 Arl11 Spryd7 Clu Gulo Bnip3l Ppp2r2a Ints6
Wdfy2 Xkr6 Pinx1 Ints9 Slc25a37 Entpd4 Chmp7 Bin3 Polr3d Mir320a Nudt18 Lpar6 Cpb2 Tpt1 Nufip1 Gpalpp1 Akap11 LOC120097256 Mtrf1 ENSRNOG00000047604 Wbp4 Sugt1 ENSRNOG00000029808 Dis3 Cln5
Gpr180 Rap2a Tmtc4 Arf4 Actr8 Il17rb Tkt Itih4 Itih3 Nek4 Phf7 Bap1 Dph3 Oxnad1 Ghitm Mat1a Sin3b Tmem38a Smim7 ENSRNOG00000060910 Tpm4 Use1 Ocel1 Ccdc124 Arrdc2
Mpv17l2 Jund Lsm4 Kxd1 Cope Ddx49 Slc25a42 Mau2 Sugp1 Gatad2a Cilp2 Naf1 Palld Nek1 Clcn3 Aadat Sap30 Neil3 Irf2 Ankrd37 ENSRNOG00000053793 LOC120097598 F11 Fat1 ENSRNOG00000059962
Fgl1 Dlc1 ENSRNOG00000055088 Saraf Dctn6 Gtf2e2 Gsr Eif4ebp1 Erlin2 Thap1 Nsd3 Letm2 Kat6a ENSRNOG00000054572 Slc20a2 Smim19 Thsd1 Cln8 Lamp1 Cul4a Pcid2 F10 Lig4 Shcbp1 Aopep
Zfp367 Cdk20 Slc71a2 Isca1 Agtpbp1 Ubqln1 Idnk Tgfbi Camlg Prr7 Lman2 ENSRNOG00000033993 Fgfr4 Uimc1 Rnf44 Faf2 Cltb Kiaa1191 Sptlc1 Nfil3 Secisbp2 ENSRNOG00000055091 Ippk Bicd2 Card19
Ninj1 Fam8a1 ENSRNOG00000043288 Mir3566 Pak1ip1 C17h6orf52 Gcnt2 ENSRNOG00000054163 ENSRNOG00000054925 LOC148000069 Ranbp9 Snrnp48 Dsp ENSRNOG00000057157 Fars2 Lyrm4 Rpp40 Eci3 Prpf4b ENSRNOG00000061171 Gmnn Slc17a2 Hist1h2af ENSRNOG00000050478 ENSRNOG00000055946
ENSRNOG00000059949 ENSRNOG00000046636 ENSRNOG00000051891 ENSRNOG00000057799 ENSRNOG00000049198 ENSRNOG00000050933 Btn2a2 Abt1 ENSRNOG00000058444 ENSRNOG00000054296 ENSRNOG00000058437 ENSRNOG00000061698 ENSRNOG00000052594 ENSRNOG00000054966 Yae1 Ggps1 Tbce Zfp438 Crem ENSRNOG00000041870 Idi1 Wdr37 Klf6 Echdc3 ENSRNOG00000062048
Optn Hspa14 Cdnf Suv39h2 ENSRNOG00000038025 ENSRNOG00000018714 Dnajc1 C17h10orf67 Enkur Thnsl1 Acbd5 ENSRNOG00000046845 Thoc1 Greb1l ENSRNOG00000059717 Cables1 Cabyr Taf4b Rnf125 Ttr Wdr33 Lims2 ENSRNOG00000053248 AABR07031674.2 Srp19
Fam53c Egr1 Etf1 Hspa9 Matr3 Slc23a1 Apbb3 Hars2 Hars1 Vault Dele1 Arhgap26 Eif1a Atg12 Ap3s1 Dtwd2 Hsd17b4 ENSRNOG00000058709 Srfbp1 Aldh7a1 Phax ENSRNOG00000055327 Ifgga2l2 Smim3 Synpo
Ndst1 Mir3557 ENSRNOG00000028381 ENSRNOG00000031591 ENSRNOG00000035474 ENSRNOG00000042682 Txnl1 Wdr7 Nars1 Impa2 Tubb6 ENSRNOG00000053866 Rnmt ENSRNOG00000016740 Mbd2 Cxxc1 Rpl17 Snord58b C18h18orf32 Pias2 Pstpip2 LOC120098366 Ctdp1 Pdp2 Dok4
Arl2bp Herpud1 Mt1a Bbs2 Large1 Tom1 Aktip Tent4b N4bp1 Lonp2 Dnaja2 Tbc1d9 Dnajb1 Ddx39a Prkaca Yju2b Rad23a Rnaseh2a Get3 Fbxw9 Usp38 ENSRNOG00000042410 Anapc10 Abce1 Prmt9
Kctd19 Lrrc36 Ctcf Pard6a Acd Pskh1 Nfatc3 Prmt7 Slc7a6os Nqo1 Cyb5b Ist1 Dhx38 Ddx19a Wdr59 Gabarapl2 Nudt7 Cenpn Zdhhc7 Fbxo31 Map1lc3b Gins2 ENSRNOG00000046599 Rnf166 Ctu2
Cdt1 Tcf25 LOC120098741 Def8 Nup133 ENSRNOG00000061610 Tomm20 Itgb1 Ell2 Arsk Adgrv1 Lysmd3 Ccnh Xrcc4 Rps23 Zfyve16 Mtx3 Homer1 Jmy Dmgdh Bhmt2 F2rl1 Poc5 ENSRNOG00000051888 Bdp1
Smn1 Gtf2h2 Rad17 Taf9 ENSRNOG00000051258 Slc30a5 Srek1 Nln Sgtb Trappc13 Trim23 Cwc27 Mtrex Dhx29 Mir449c Mocs2 Zbtb35 Ghr Rimoc1 C9 Wdr70 ENSRNOG00000058320 Rai14 ENSRNOG00000061783 Sub1
Zfr Golph3 Zfp622 LOC120101219 Marchf6 Cct5 Atpsckmt Rsl1 Snx16 Zbtb10 Pex2 Hltf LOC120101351 Ect2 Slc2a2 Prkci Mrpl47 Ndufb5 ENSRNOG00000038552 Acad9 Spry1 Plk4 Larp1bl Sclt1 C2h4orf33
Slc7a11 Elf2 Tsc22d2 Dhx36 ENSRNOG00000054441 Mlf1 Rarres1 ENSRNOG00000058126 Golim4 Rapgef2 Ppid Etfdh C2h4orf46 Tmem144 Pdgfc ENSRNOG00000059197 LOC120101232 Asic5 Map9 Fgb ENSRNOG00000062224 Gatb Fhip1a Isg20l2 Mettl25b
Cct3 Slc25a44 Lmna Lamtor2 Ubqln4 ENSRNOG00000062128 Ssr2 Arhgef2 Khdc4 Msto1 Gba1 Krtcap2 Trim46 Adam15 Shc1 Pmvk Rnu6-278 Rps27 Chtop Snx27 Pogz Psmb4 Vps72 Prune1 Arnt
Ensa Aph1a Otud7b Hist1h4m Rbm8a Wdr3 Gdap2 Trim45 Nras LOC120101182 Rhoc Lrif1 ENSRNOG00000052798 Ahcyl1 Ampd2 Gnat2 ENSRNOG00000042160 Taf13 Stxbp3 Cdc14a Trmt13 Sass6 Alg14 Fnbp1l Fabp2
Mettl14 LOC120101240 Camk2d Larp7 Tifa Alpk1 Ap1ar Pla2g12a Aimp1 Tbck Cenpe H2az1 Mir1956 Eif4e Kyat3 Hs2st1 Selenof Odf2l Ssx2ip Dnase2b Uox Prkacb Rabggtb Snord45a Snord45c
Acadm Fpgt Lrriq3 Zranb2 ENSRNOG00000050210 Znrd1as1 Polr1h Ppp1r11 Rnf39 Abcf1 RT1-CE2 AABR07044383.1 Hsd17b8 Fkbpl Dxo Whr1 Nelfe Skic2 Neu1 ENSRNOG00000031090 Ddx39b Snord84 Nfkbil1 Atp6v1g2 ENSRNOG00000054031
Snord48 ENSRNOG00000039744 Hspa1l ENSRNOG00000061483 Lsm2 ENSRNOG00000058678 ENSRNOG00000000843 Mpig6b Prrc2a RT1-CE1 RT1-A1 Rgl2 Kifc1 ENSRNOG00000062065 Stk38 Srsf3 Cdkn1a Rps10 Taf11 Ppard Cmtr1 ENSRNOG00000000531 ENSRNOG00000054555 Sik1 Hsf2bp
Rrp1b Cstb Rrp1 Trappc10 Trpm2 Col18a1 Gstt3 Phyhipl ENSRNOG00000035837 Rhobtb1 Cabcoco1 Rtkn2 ENSRNOG00000060235 Dnajc12 Hnrnph3 Rwdd1 Ranbp2 Pla2g12b Anapc16 Ascc1 Psap Pcbd1 Sar1a Tysnd1 Supv3l1
Vps26a Ddx50 Serinc1 Tspyl1 Gtf3c6 ENSRNOG00000059255 U3l5 Amd1 Fig4 Ak9 Cd164 ENSRNOG00000060212 Afg1l Snx3 Ascc3 ENSRNOG00000053209 Psd4 Pnpla7 ENSRNOG00000029875 Nelfb Ndor1 Tmem203 Ssna1 Anapc2 Man1b1
Fbxw5 Lcn12 Edf1 Tmem141 Tmem250 Sec16a Agpat2 ENSRNOG00000054612 LOC134478804 Cacfd1 ENSRNOG00000060916 Ddx31 Gtf3c4 Odf2 Sptan1 Zer1 Lrrc8a Miga2 ENSRNOG00000047244 C3h9orf78 Usp20 Ass1 Golga2 Swi5 Lcn2
Ptges2 Slc25a25 Naif1 Ak1 Ptrh1 Rbm18 Mrrf ENSRNOG00000057007 Mmadhc ENSRNOG00000049377 Acvr1c Ccdc148 Marchf7 Gca Cobll1 Ttc21b Nostrin Abcb11 ENSRNOG00000058568 Bbs5 Ppig Scrn3 Cirsr Gpr155 Hnrnpa3
ENSRNOG00000058977 Rbm45 Ube2e3 Dusp19 Nup35 Clp1 Timm10 Psmc3 Ambra1 Nat10 Caprin1 Cstf3 Them7 ENSRNOG00000004926 Kif18a Bbox1 Emc4 Fsip1 Srp14 Rad51 Rmdn3 Chac1 Ehd4 Lcmt2 ENSRNOG00000015277
Ppip5k1 Frmd5 Secisbp2l Slc27a2 Ap4e1 Snrnp200 Ciao1 ENSRNOG00000022727 Mrps5 Bcl2l11 Nop56 Pced1a Vps16 Adissp Ap5s1 Prnp ENSRNOG00000021263 Gpcpd1 Trmt6 Mcm8 ENSRNOG00000021276 Tasp1 Flrt3 Smim26 Xrn2
Gzf1 Napb Abhd12 Nsfl1c Fam110a Srxn1 Trib3 Hm13 Tm9sf4 Mapre1 Cbfa2t2 Eif2s2 Dynlrb1 Map1lc3a Eif6 Rab5if Lbp Mafb Oser1 Serinc3 Dnttip1 Wfdc3 Neurl2 Eya2 Cse1l
Pard6b Rtf2 Pck1 ENSRNOG00000058726 Lsm14b Lama5 Rps21 Helz2 Uckl1 Polr3k Insig1 Ube3c Dnajb6 Xrcc2 Galnt11 AABR07059168.1 Rheb Abcb8 Nup42 Srpk2 Psmc2 ENSRNOG00000040108 Abcb1a Sri Cyp51
Mterf1 Ankib1 Krit1 Vps50 Slc25a13 Sdhaf3 Tmem106b Foxp2 St7 ENSRNOG00000058677 Ing3 ENSRNOG00000005698 Pot1 Gcc1 Rbm28 Tnpo3 Ube2h Ssmem1 Tmem209 Cald1 Tmem140 Wdr91 Cnot4 Mtpn Creb3l2
Akr1d1 Ift56 Ubn2 Fmc1 Ndufb2 Braf Ssbp1 Zyx ENSRNOG00000049389 Y_RNA Krabd3 Atp6v0e2 Zfp775 Tmem176b Tmem176a Tra2a Cycs Cbx3 Tax1bp1 Creb5 Mturn AABR07060610.1 Kbtbd2 Nt5c3a Lancl2
Herc3 Fam13a Rmnd5a Ptcd3 ENSRNOG00000052430 Mat2a Tgoln2 Mrpl19 Eva1a Stambp Nagk ENSRNOG00000014092 Sfxn5 Smyd5 Snrpg Mxd1 Gmcl1 Isy1 ENSRNOG00000041892 Mcm2 Uroc1 Slc25a26 Tafa4 LOC120102630 AABR07061707.1
Lmcd1 Rad18 Thumpd3 Mtmr14 Tada3 Arpc4 Cidec Emc3 Tatdn2 Vgll4 Pparg Washc2c Cecr2 Bcl2l13 Usp18 ENSRNOG00000053906 Necap1 C1rl C1s Mlf2 Cops7a Ing4 Chd4 ENSRNOG00000053614 Vamp1
Fkbp4 Clec2e ENSRNOG00000057273 Hebp1 Plbd1 Mgst1 Pyroxd1 Recql Golt1b Gys2 Tm7sf3 Ergic2 Amn1 Rdh10 ENSRNOG00000006992 Lactb2 Adhfe1 Rb1cc1 Atp6v1h Cyp7a1 Plekhf2 Ndufaf6 Ints8 Virma ENSRNOG00000059459
Gem Cdh17 Pdp1 Pip4p2 Ufl1 Casp8ap2 Pnrc1 Akirin2 Dnaja1 Mir207 Smu1 Nfx1 ENSRNOG00000011990 Ubap1 Sigmar1 Dnajb5 Tesk1 Ccdc107 LOC148005763 Hint2 Gne Rnf38 Zcchc7 Stra6l Trmo
Nans Coro2a Sec61b Alg2 Erp44 Rnf20 ENSRNOG00000054880 Abitram Elp1 Epb41l4b LOC120103234 Ecpas Slc31a2 Prpf4 ENSRNOG00000029785 Alad ENSRNOG00000060176 Col27a1 Rraga Focad Mtap Cdkn2b Caap1 Mysm1 Jun
Fggy Angptl3 Cyp2j4 Jak1 Pde4b Oma1 C8b ENSRNOG00000061352 Ssbp3 Coa7 Cc2d1b Txndc12 Nrdc ENSRNOG00000009519 Rnf11 ENSRNOG00000009741 Cyp4a1 Efcab14 Uqcrh Lrrc41 ENSRNOG00000060163 Eif2b3 Btbd19 Plk3 Snord55
Rps8 ENSRNOG00000059272 LOC120103378 Dmap1 Atp6v0b Ptprf Elovl1 ENSRNOG00000062258 Ccdc30 ENSRNOG00000053773 Foxj3 Rlf Cap1 Trit1 Pabpc4 Rragc Inpp5b Zc3h12a Stk40 Thrap3 Psmb2 Zmym6 Zscan20 Bsdc1 Dcdc2b
Tmem234 Iqcc Kpna6 Pef1 Fabp3 LOC120103233 Snrnp40 Zcchc17 Ptpru Mecr LOC120103286 Sesn2 Atp5if1 Eya3 Tmem222 Nr0b2 Sfn Dhdds Crybg2 Cep85 Pafah2 Aunip Mtfr1l Maco1 Rsrp1
Syf2 Clic4 Rcan3 ENSRNOG00000054640 Eloa ENSRNOG00000022457 Usp48 Hp1bp3 Ubr4 ENSRNOG00000061263 Sdhb Crocc Szrd1 Fbxo42 Slc25a34 Clcn6 Mad2l2 Casz1 Nmnat1 Lzic Spsb1 Park7 Vamp3 Camta1 Klhl21
Tas1r1 Nol9 Acot7 Icmt Rpl22 C5h1orf174 Cdk11b Ssu72 Dvl1 Cebpz Ndufaf7 Gemin6 Map4k3 ENSRNOG00000054672 Thada Lrpprc Ppm1b Epas1 Cript Mcfd2 Foxn2 ENSRNOG00000053520 ENSRNOG00000057197 Mtm1 Cwf19l2
Birc6 Nlrc4 Wdr43 Ppp1cb Lbh Ift172 Preb Abhd1 Cenpa Selenoi Adgrf3 Dtnb Dnajc27 Ptrhd1 Cenpo Atad2b Apob Rhob Laptm4a Rock2 Odc1 Ywhaq Klf11 Id2 Fam110c
Dld Cbll1 Bcap29 Atxn7l1 Polr1f Snx13 Bzw2 Ankmy2 ENSRNOG00000047769 Ifrd1 Dnajb9 Pnpla8 Scfd1 Nubpl ENSRNOG00000034203 Cfl2 Mbip Pnn Klhl28 Togaram1 Rps29 ENSRNOG00000050540 ENSRNOG00000050963 ENSRNOG00000061096 Lrr1
Klhdc2 ENSRNOG00000046615 ENSRNOG00000048912 ENSRNOG00000058083 Psma3 Arid4a Trmt5 Slc38a6 Snapc1 Syne2 Mthfd1 Churc1 Pals1 Zfyve26 Map3k9 Rbm25 Acot2 Heatr4 Zfp410 Arel1 Fcf1 Eif2b2 Tmed10 ENSRNOG00000057609 Erg28
Gpatch2l Irf2bpl Alkbh1 Slirp Sel1l Galc Spata7 ENSRNOG00000055490 Psmc1 Trip11 Cpsf2 Ifi27l2a Serpina1 Glrx5 Papola Yy1 Mir345 Mir323 ENSRNOG00000035473 Mir758 ENSRNOG00000041530 Ppp2r5c Cinp Ankrd9 Traf3
Adss1 Zbtb42 Clba1 Esyt2 Itgb8 Arl13b Pros1 Ptges3 Rbms2 Gls2 Timeless Pan2 Esyt1 Erbb3 Dgka Mmp19 Tmt1b Znf431l4 Sirt6 Tle6 Dohh Cactin Zfr2 Eef2 Zbtb7a
Creb3l3 Thop1 Sgta Oaz1 Tcf3 ENSRNOG00000016193 Midn Plpp2 Hacl2 Brd4 Akap8l Wiz ENSRNOG00000056811 Cyp4f1 Rab11b Pwp1 Nuak1 Ric8b Washc4 Nopchap1 Txnrd1 Tdg Ttc41 Nt5dc3 Igf1
Dram1 Chpt1 Nr1h4 Scyl2 ENSRNOG00000008289 Lta4h Nr2c1 Ube2n Nudt4 Btg1 Atp2b1 Dusp6 Ccdc59 Mettl25 Pawr Osbpl8 Phlda1 Tbc1d15 Rab21 ENSRNOG00000057380 Yeats4 Nup107 Cand1 Kics2 Irak3
Tmbim4 Mon2 Ppm1h AABR07057353.2 Os9 Ddit3 Inhbe Inhbc LOC120093075 Uqcrb Mterf3 Ptdss1 Laptm4b Zfp706 Ncald Azin1 Atp6v1c1 Emc2 Eny2 Nudcd1 Ebag9 Ext1 Taf2 Tbc1d31 Atad2
Tmem65 Tyw2 Trib1 Lratd2 ENSRNOG00000062170 Tmem71 Rhpn1 Zc3h3 Tigd5 Plec Grina Oplah Exosc4 Dgat1 Adck5 ENSRNOG00000060996 Lrrc14 Recql4 ENSRNOG00000041197 Eif3d Maff Ddx17 Josd1 Sun2 Rpl3
Snord43 ENSRNOG00000059190 Syngr1 Atf4 Mrtfa ENSRNOG00000058619 ENSRNOG00000019070 Xpnpep3 Rangap1 Aco2 Phf5a Snu13 Cyb5r3 Pnpla3 ENSRNOG00000021671 Nup50 Kiaa0930 Tbc1d22a ENSRNOG00000037087 Zcrb1 Pphln1 ENSRNOG00000058147 Rapgef3 Asb8 Ccnt1
Rnd1 Kmt2d Mcrs1 ENSRNOG00000056338 Dip2b Tmprss12 Tmt1a AC119007.5 Nr4a1 Krt80 Soat2 Prr13 Copz1 Aasdhppt Tmem123 Birc3 Arhgap42 Ccdc82 Jrkl ENSRNOG00000053722 Cwc15 ENSRNOG00000024726 Ankrd49 Mre11 Rdh8
Ppan S1pr2 Mrpl4 Fdx2 Ilf3 Tmed1 Spc24 Rab3d Swsap1 Odad3 Prkcsh Pigy Bbs9 ENSRNOG00000056108 Fli1 Srpra Foxred1 Stt3a Ccdc15 Esam Spa17 Siae Oaf Slc37a4 Cenatac
Sidt2 Pafah1b2 Apoa5 Rbm7 C8h11orf71 Pts Hspb2 Fdxacb1 ENSRNOG00000047361 Ddx10 Npat Atm Skic8 ENSRNOG00000022382 Commd4 LOC148004154 Mpi Scamp2 Clk3 Arih1 Uaca ENSRNOG00000048851 ENSRNOG00000057119 C8h15orf61 Zwilch
Rpl4 Snapc5 Hacd3 Parp16 Usp3 Rps27l Lactb ENSRNOG00000055029 Vps13c ENSRNOG00000053734 Ice2 Anxa2 AABR07070609.1 Mindy2 Lipc Polr2m Cgnl1 Nedd4 Pierce2 Ccpg1 ENSRNOG00000053321 Gnb5 Lysmd2 ENSRNOG00000058555 ENSRNOG00000009330
Cox7a2 Cdc50a Irak1bp1 Sh3bgrl2 Cyb5r4 Morf4l1 U2surp ENSRNOG00000032374 Trpc1 Pls1 ENSRNOG00000060605 Spsb4 ENSRNOG00000054553 Cep63 Anapc13 Amotl2 Tf Cdv3 Pik3r4 Glyctk Wdr82 Alas1 Abhd14a Mapkapk3 Nprl2
Cyb561d2 Tusc2 Mon1a Mst1r ENSRNOG00000019932 Mst1 Impdh2 Slc26a6 Pfkfb4 Trex1 Ptpn23 Clasp2 Ubp1 Cmtm6 Oxsr1 LOC120097213 Wdr48 Csrnp1 ENSRNOG00000055201 Slc25a38 ENSRNOG00000060074 Ss18l2 Snrk Abhd5 LOC102552874
Zkscan7 RGD1311745 Kif15 Sacm1l ENSRNOG00000047322 Gtf2f1 Clpp Lonp1 Safb2 Safb Dpp9 Plin5 Ubxn6 Chaf1a Sh3gl1 Yju2 Mocs1 Usp49 Med20 Bysl ENSRNOG00000022566 Tbcc Rpl7l1 Mea1 Klhdc3
Rrp36 Mrpl2 Klc4 Abcc10 Tjap1 Yipf3 Polr1c Mad2l1bp Hsp90ab1 Nfkbie Aars2 Rcan2 Tnfrsf21 ENSRNOG00000061311 Cd2ap Mmut ENSRNOG00000052150 LOC120094861 Phf3 Ptp4a1 Lgsn Neurl3 Arid5a Sema4c ENSRNOG00000051277
Actr1b Vwa3b Inpp4a ENSRNOG00000018102 Unc50 Rev1 Pdcl3 Il1r1 Tslig2 Tgfbrap1 Nemp2 Nabp1 ENSRNOG00000052194 Stk17b Coq10b ENSRNOG00000057866 Hspd1 Hspe1 Mob4 Aox1 Trak2 Stradb Tmem237 Als2 Sumo1
Nop58 Bmpr2 Creb1 Lancl1 Cps1 ENSRNOG00000023385 Tmbim1 Prkag3 ENSRNOG00000035455 Cnppd1 Glb1l Stk16 Dnajb2 Chpf Tmem198 Farsb Scg2 Rhbdd1 Agfg1 Csprs Sp110 Sp140 ENSRNOG00000054014 Psmd1 Armc9
Nppc Ugt1a1 Hjurp ENSRNOG00000059544 ENSRNOG00000061524 Sh3bp4 Cops8 Hes6 Asb1 Hdac4 ENSRNOG00000059110 Ndufa10 ENSRNOG00000057389 Hdlbp Septin2 Stk25 Thap4 Atg4b Dtymk D2hgdh Fam174a Vapa Ndufv2 Syn1 Usp9x
Med14 Mid1ip1 ENSRNOG00000058059 Rpgr Ebp Tbc1d25 Rbm3 Wdr13 Suv39h1 Slc35a2 Gripap1 Tfe3 ENSRNOG00000002556 Tmsb4x Ofd1 Fancb Mospd2 Pir Pdha1 Acot9 Sat1 Sts Ptges3l1 Pnpla4 Klhl15
Apoo Cxhxorf58 Yipf6 Taf1 Ogt Cited1 Hdac8 Slc16a2 Pbdc1 Atp7a Chmp1b2 ENSRNOG00000045768 Apool Chm Gla Tceal8 ENSRNOG00000057649 Acsl4 Rtl9 Slc25a5 Steep1 Nkrf Rpl39 ENSRNOG00000002536 Xpnpep2
Zdhhc9 Enox2 Nsdhl Cetn2 Fam3a Slc10a3 Fam50a Emd Ssr4 Idh3g Slc6a8 Slc9a6 ENSRNOG00000000881 Rbmx Ddx3y Lats1 Rnu6-884 Stxbp5 ENSRNOG00000059861 Hebp2 Tnfaip3 ENSRNOG00000058088 Aldh8a1 Arg1 Slc18b1
ENSRNOG00000056881 ENSRNOG00000012775 Sdha Exoc3 Lpcat1 Nsun2 Srd5a1 Mtrr Fastkd3 Scaf8 Wtap Igf2r Agpat4 Sft2d1 Fam120b Tbp Tfpt Prpf31 Nlrp12 Trim28 Slc27a5 Zfp324 Zfp446 Zfp110 Zfp773-ps1
Zfp954 Isoc2a Rpl28 Kmt5c Dnaaf3 Lilrb4 Nop53 C5ar2 Tmem160 Calm3 Ppp5c Irf2bp1 Foxa3 Ercc2 Trappc6a Relb Clptm1 Apoc2 Nectin2 Cblc Pvr Ethe1 Zfp574 Gsk3a Megf8
Dmac2 Ccdc97 ENSRNOG00000043320 Cyp2a1 Numbl Shkbp1 Plekhg2 Fbxo27 Spint2 Dpf1 Zfp84 ENSRNOG00000056353 Proser3 ENSRNOG00000060188 Lin37 Psenen U2af1l4 Haus5 Garre1 Pepd Cep89 Faap24 Dpy19l3 Zfp507 Ccne1
Syt3 Vrk3 Nosip Aldh16a1 Snrnp70 Kcna7 Dhdh Nucb1 Hsd17b14 Sphk2 Cyth2 Emp3 Tsg101 Herc2 Klf13 Mphosph10 Mcee Tm2d3 Pcsk6 Selenos Adamts17 Akap13 Mrps11 Mrpl46 Isg20
Vps33b Blm Crtc3 ENSRNOG00000061889 Iqgap1 C1h15orf40 Saxo2 Efl1 ENSRNOG00000037327 Hikeshi Ccdc90b Ankrd42 Prcp Ddias Nars2 Alg8 Thrsp Uvrag Rnf169 Lipt2 Pgm2l1 Rab6a Fchsd2 Rhog Or51p1
Trim5 Cavin3 Hpx Taf10 Eif3f Ascl3 Dennd5a Ipo7 Snora23 Wee1 ENSRNOG00000043180 Sbf2 ENSRNOG00000017900 Ctr9 C1h11orf58 Coq7 Vps35l Pdilt LOC147996946 Acsm1 RGD1559600 Crym ENSRNOG00000061844 Ndufab1 Arhgap17
Aqp8 Nupr1 Kdm8 Nsmce1 Sh2b1 Cln3 Sgf29 Slx1b Bola2 Mapk3 Ppp4c ENSRNOG00000054961 Maz Cd2bp2 Tbc1d10b Zfp771 Sephs2 Zfp688 Phkg2 Ctf1 Orai3 Hsd3b7 Vkorc1 Kat8 ENSRNOG00000019585
Fus Mcmbp Nsmce4a Plekha1 Pstk Acadsb Ikzf5 Abraxas2 Edrf1 Dhx32 Fank1 Mgmt Zfp511 Phrf1 Cdhr5 Taldo1 Tollip Tssc4 Cars1 Dhcr7 Ppfia1 Ccnd1 C1h11orf24 Kmt5b Cdk2ap2
Ssh3 Kdm2a Rhod Syt12 C1h11orf86 ENSRNOG00000057099 Rce1 Rbm4 Ctsf Mrpl11 Npas4 Yif1a Fibp Znrd2 Tigd3 Pola2 Mrpl49 Fau Cdca5 Zfpl1 Ppp2r5b Prdx5 ENSRNOG00000021132 Esrra Dnajc4
Naa40 Plaat3 Slc3a2 ENSRNOG00000059148 Snord26 Wdr74 Stx5 ENSRNOG00000048966 Nxf1 Polr2g Bscl2 Uqcc3 C1h11orf98 Snora57 Mta2 Tut1 Asrgl1 Fth1 Fads1 Sdhaf2 Ms4a18 Mrpl16 Patl1 ENSRNOG00000054191 Osbp
Glyat Zfp91 Cep78 Gnaq Pcsk5 Abhd17b C1h9orf85 Klf9 Smc5 Fxn Rcl1 Stambpl1 Lipa Pank1 Ankrd1 ENSRNOG00000057564 Fgfbp3 Hhex Exoc6 Rbp4 Cyp2c55 Cyp2c12 Hoga1 Pi4k2a Abcc2
